# peripheral nervous system development (GO:0007422)

Organism: Drosophila melanogaster
Source: FlyEnrichr library GO Biological Process GeneRIF
Set type: genes linked to the term through PubMed papers that mention both

Genes (17):
alphaTub84B chinmo Cog7 Gfrl mav Nlg4 orb2 PlexB Prosap Rab1 Ret sau sdk Sema2b spen tkv Yif1
